# PMC6547541-13059 2019 1713 MOESM2 ESM.xlsx-Betw DN-Unnamed 71

Organism: Homo sapiens
Source: Enrichr library Rummagene signatures
Set type: gene sets mined from supplementary tables of open-access papers
Resource: https://rummagene.com/

Labelled down (37):
TICAM1, NFKB2, RALA, SKIC2, SLC9A1, ZC3H12A, SMARCB1, MED15, SMAD1, POLR2A, SFPQ, SMAD6, SREBF2, SFRP5, TRPV4, RELA, WWC1, SDF2, MTA2, YAP1, NOSTRIN, TGIF1, THOC5, XRCC6, SYT13,
TRADD, MUC1, PSMB10, YTHDF2, TFE3, SIX2, SPPL3, YDJC, PRDM16, SNCA, SEPHS2, SAV1

Study: PMC6547541
